camp-mediated signaling
Homo sapiens, Harmonizome dataset GO Biological Process Annotations 2015

Any intracellular signal transduction in which the signal is passed on within the cell via cyclic AMP (cAMP). Includes production of cAMP, and downstream effectors that further transmit the signal within the cell. (Gene Ontology, GO_0019933)

Link: http://amigo.geneontology.org/amigo/term/GO:0019933
Set type: biological process

Genes (23):
EIF4EBP2, HTR5A, PCLO, SOX9, PDE4D, AKAP6, GHRHR, PDE2A, RAPGEF3, GAL, EPHA5, GLP1R, ADM, NDUFS4, ADCYAP1R1, DGKQ, MAPK7, ADCYAP1, GHRH, RAPGEF2, PDE3A, RAPGEF4, RIMS2
